regulation of interleukin-5 production (GO:0032674)
Homo sapiens, miEAA, GO Annotations indirect mature

microRNAs (2):
hsa-miR-22-3p, hsa-miR-335-5p
